Organism: Mus musculus
Source: TFLink, small-scale evidence

Targets (1):
- Myf5 (myogenic factor 5): inferred by curator [TRRUST]; PMID 17301086, 29087512

Transcription factor: Meox2 (mesenchyme homeobox 2)
